RNA processing (GO:0006396)
Caenorhabditis elegans, WormEnrichr library Coexpression Predicted GO Biological Process 2018

Set type: genes predicted for the term from their co-expression with genes already linked to it

Genes (66):
zen-4, T19H12.2, set-1, lin-65, skp-1, tba-1, cdl-1, dpy-30, hda-3, mcm-10, act-2, ran-1, rnp-3, snfc-5, rsp-4, ung-1, F56F11.4, lin-53, cyb-1, npp-18, smo-1, eme-1, pmlr-1, dscc-1, hpl-2,
snr-6, rpb-7, mcm-7, cdk-1, rbx-1, kbp-2, mis-12, snrp-3, cyk-4, mrg-1, pcn-1, bub-3, snr-4, lin-54, pola-1, mei-1, pen-2, rfc-3, repo-1, fndc-1, apc-11, cyn-10, crn-1, efl-1, fzy-1,
ari-1.2, sut-6, rpa-2, kle-2, bud-31, tipn-1, rsp-6, cpf-2, rnp-4, rfc-2, wdr-5.1, lin-37, mdf-2, ssup-72, rbm-22, hel-1
